# glycogen storage disease VI

Organism: Mus musculus
Source: Rat Genome Database disease ontology annotations
Evidence codes: IAGP association of genotype and phenotype; ISO sequence orthology

A glycogen storage disease characterized by enlargement of the liver, moderately low blood sugar, elevated levels of acetone and other ketone bodies in the blood and moderate growth retardation.

Genes annotated directly (1):
- Pygl (liver glycogen phosphorylase): IAGP from MouseDO; IAGP PMID:17705025; IAGP PMID:21646031; 3 more

Identifier: DOID:2754
Synonyms: glycogenosis 6; Glycogenosis Type VI; glycogenosis VI; Glycogen storage disease 6; glycogen storage disease type VI; GSD6
Parent terms: is a autosomal recessive disease; is a glycogen storage disease; is a liver disease
